Cell type: Mesothelial cell, Aorta
Species: Mus musculus
Database: CellMarker 2.0
Cell Ontology: CL:0000077
Papers: Single-cell transcriptome analysis reveals cellular heterogeneity in the ascending aortas of normal and high-fat diet-fed mice. Experimental & molecular medicine 2021 (PMID 34548614) | Aortic heterogeneity across segments and under high fat/salt/glucose conditions at the single-cell level. National science review 2020 (PMID 34692110) | Single-cell analysis of salt-induced hypertensive mouse aortae reveals cellular heterogeneity and state changes. Experimental & molecular medicine 2021 (PMID 34862465)
Tissue: Aorta
Condition: normal

Marker genes (8):
- Cd248 (CD248 antigen, endosialin): experiment (PMID 34548614)
- Igfpb5: experiment (PMID 34548614)
- Lrch4 (leucine-rich repeats and calponin homology (CH) domain containing 4): reported as LRRN4; experiment (PMID 34692110)
- Lrrn4 (leucine rich repeat neuronal 4): experiment (PMID 34862465)
- Msln (mesothelin): experiment (PMID 34692110)
- Nkain4 (Na+/K+ transporting ATPase interacting 4): experiment (PMID 34548614)
- Upk3b (uroplakin 3B): experiment (PMID 34862465)
- Wt1 (WT1 transcription factor): experiment (PMID 34862465)
